Organism: Homo sapiens
Source: Harmonizome dataset GO Biological Process Annotations 2015 (part 2 of 2)
Set type: biological process

Genes, continued:
PANK4, PAPOLA, PAPOLB, PAPOLG, PAPSS1, PAPSS2, PARN, PARP1, PARP14, PARP15, PARP2, PARP3, PARP4, PARP9, PARPBP, PARS2, PATL1, PATZ1, PAWR, PAX1, PAX2, PAX3, PAX4, PAX5, PAX6,
PAX7, PAX8, PAX9, PAXBP1, PAXIP1, PAXX, PBRM1, PBX1, PBX2, PBX3, PBX4, PC, PCBD1, PCBD2, PCBP1, PCBP2, PCBP3, PCCA, PCCB, PCF11, PCGF1, PCGF2, PCGF3, PCGF5, PCGF6,
PCK2, PCLAF, PCNA, PDCD11, PDCD7, PDE10A, PDE11A, PDE12, PDE1A, PDE1B, PDE2A, PDE3A, PDE3B, PDE4A, PDE4B, PDE4C, PDE4D, PDE5A, PDE6A, PDE6B, PDE7A, PDE7B, PDE8A, PDE8B, PDGFB,
PDPK1, PDX1, PDXK, PDXP, PDZD11, PEG3, PELO, PELP1, PER1, PER2, PER3, PERM1, PES1, PFAS, PGAP1, PGD, PGLS, PGM3, PGR, PHAX, PHB1, PHB2, PHF1, PHF10, PHF11,
PHF12, PHF13, PHF19, PHF2, PHF20, PHF21A, PHF3, PHF5A, PHF6, PHF8, PHOX2A, PHOX2B, PHRF1, PHTF1, PHTF2, PIAS1, PIAS2, PIAS3, PIAS4, PICK1, PIF1, PINX1, PIPOX, PIR, PITX1,
PITX2, PITX3, PIWIL1, PIWIL2, PIWIL4, PKLR, PKN1, PKN2, PKNOX1, PLAG1, PLAGL1, PLAGL2, PLD6, PLRG1, PLTP, PML, PMM1, PMM2, PMS1, PMS2, PNKP, PNN, PNP, PNPO, PNPT1,
PNRC1, PNRC2, POLA1, POLA2, POLB, POLD1, POLD2, POLD3, POLD4, POLE, POLE2, POLE3, POLE4, POLG, POLG2, POLH, POLI, POLK, POLL, POLM, POLN, POLQ, POLR1A, POLR1B, POLR1C,
POLR1D, POLR1E, POLR1F, POLR1G, POLR1H, POLR2A, POLR2B, POLR2C, POLR2D, POLR2E, POLR2F, POLR2G, POLR2H, POLR2I, POLR2J, POLR2K, POLR2L, POLR2M, POLR3A, POLR3B, POLR3C, POLR3D, POLR3F, POLR3G, POLR3GL,
POLR3H, POLR3K, POLRMT, POM121, PON3, POP1, POP4, POP5, POP7, POT1, POU1F1, POU2AF1, POU2F1, POU2F2, POU2F3, POU3F1, POU3F2, POU3F3, POU3F4, POU4F1, POU4F2, POU5F1, POU5F1B, POU5F2, POU6F1,
POU6F2, PPA1, PPA2, PPARA, PPARD, PPARG, PPARGC1A, PPARGC1B, PPAT, PPCDC, PPCS, PPIA, PPIE, PPIG, PPIH, PPIL1, PPIL3, PPM1A, PPOX, PPP1R10, PPP1R13L, PPP1R1B, PPP1R8, PPP1R9B, PPP2CA,
PPP2R1A, PPP2R2A, PPP4R2, PPP5C, PPRC1, PPWD1, PQBP1, PRAME, PRDM1, PRDM10, PRDM12, PRDM13, PRDM14, PRDM15, PRDM16, PRDM2, PRDM4, PRDM5, PRDM6, PRDM8, PRDM9, PRDX4, PREB, PRG3, PRIM1,
PRIM2, PRIMPOL, PRKAA1, PRKAA2, PRKAG2, PRKCB, PRKDC, PRKN, PRKRA, PRM1, PRM2, PRMT5, PRMT6, PRMT7, PRODH, PRODH2, PRORP, PROX1, PROX2, PRP4K, PRPF18, PRPF19, PRPF3, PRPF31, PRPF38A,
PRPF38B, PRPF39, PRPF4, PRPF40A, PRPF40B, PRPF6, PRPF8, PRPS1, PRPS1L1, PRPS2, PRPSAP1, PRPSAP2, PRR13, PRSS1, PRSS3, PRTFDC1, PSAT1, PSIP1, PSMC3IP, PSMC5, PSMD14, PSME4, PSPC1, PSTK, PTBP1,
PTBP3, PTCD1, PTCD2, PTF1A, PTGDR, PTGER3, PTGES3, PTGIS, PTGS2, PTH, PTHLH, PTMA, PTMS, PTOV1, PTPN14, PTS, PTTG1, PUDP, PUF60, PURA, PURB, PUS1, PUS10, PUS3, PUS7,
PUS7L, PUSL1, PWP1, PXDNL, PYCR1, PYCR2, PYCR3, PYM1, QARS, QDPR, QKI, QPRT, QRSL1, QTRT1, QTRT2, RAD1, RAD17, RAD18, RAD21, RAD21L1, RAD23A, RAD23B, RAD50, RAD51, RAD51AP1,
RAD51B, RAD51C, RAD51D, RAD52, RAD54B, RAD54L, RAD9A, RAD9B, RAE1, RAG1, RAG2, RALY, RAMAC, RAMP2, RAN, RANBP2, RARA, RARB, RARG, RARS1, RARS2, RASL11A, RAX, RAX2, RB1,
RB1CC1, RBBP4, RBBP5, RBBP7, RBBP8, RBFA, RBFOX1, RBFOX2, RBFOX3, RBL1, RBL2, RBM10, RBM11, RBM15B, RBM17, RBM20, RBM22, RBM23, RBM25, RBM26, RBM27, RBM28, RBM3, RBM38, RBM39,
RBM4, RBM4B, RBM5, RBM6, RBM8A, RBMS1, RBMS2, RBMX, RBMY1A1, RBMY1B, RBMY1D, RBMY1E, RBPJ, RBPJL, RBPMS, RBX1, RC3H1, RCBTB1, RCL1, RCOR1, RCOR2, RCOR3, RDM1, REC114, REC8,
RECQL, RECQL4, RECQL5, REL, RELA, RELB, REPIN1, RERE, REST, REV1, REV3L, REXO1, REXO2, REXO4, RFC1, RFC2, RFC3, RFC4, RFC5, RFK, RFWD3, RFX1, RFX2, RFX3, RFX4,
RFX5, RFX6, RFX8, RFXANK, RGS12, RHNO1, RHOXF1, RIDA, RING1, RIOX1, RIOX2, RIPPLY1, RIPPLY3, RLF, RLIM, RMI1, RMI2, RNASE1, RNASE11, RNASE2, RNASE3, RNASE4, RNASE6, RNASE7, RNASE8,
RNASEH1, RNASEH2A, RNASEH2B, RNASEH2C, RNASEK, RNASEL, RNASET2, RNF10, RNF111, RNF14, RNF168, RNF180, RNF2, RNF212, RNF4, RNF8, RNGTT, RNH1, RNMT, RNPC3, RNPS1, RO60, RORA, RORC, RP2,
RP9, RPA1, RPA2, RPA3, RPA4, RPAIN, RPAP1, RPAP2, RPE, RPEL1, RPF1, RPF2, RPIA, RPL10, RPL10A, RPL11, RPL12, RPL13, RPL13A, RPL14, RPL15, RPL18, RPL18A, RPL19, RPL21,
RPL22, RPL23, RPL23A, RPL24, RPL26, RPL26L1, RPL27, RPL27A, RPL28, RPL29, RPL3, RPL30, RPL31, RPL32, RPL34, RPL35, RPL35A, RPL36, RPL36A, RPL37, RPL37A, RPL38, RPL39, RPL3L, RPL4,
RPL41, RPL5, RPL6, RPL7, RPL7A, RPL8, RPL9, RPLP0, RPLP1, RPLP2, RPP21, RPP25, RPP30, RPP38, RPP40, RPRD1B, RPS10, RPS11, RPS12, RPS13, RPS14, RPS15, RPS15A, RPS16, RPS17,
RPS18, RPS19, RPS2, RPS20, RPS21, RPS23, RPS24, RPS25, RPS27, RPS27A, RPS27L, RPS28, RPS29, RPS3, RPS3A, RPS4X, RPS4Y1, RPS5, RPS6, RPS7, RPS8, RPS9, RPSA, RPUSD1, RPUSD2,
RPUSD3, RPUSD4, RRAGC, RREB1, RRM1, RRM2, RRM2B, RRN3, RRP1, RRP1B, RRP36, RRP7A, RRP8, RRP9, RSAD1, RSF1, RSRC1, RTCA, RTCB, RTEL1, RTF1, RTRAF, RUNX1, RUNX1T1, RUNX2,
RUNX3, RUVBL1, RUVBL2, RXRA, RXRB, RXRG, RYBP, SAFB, SAFB2, SALL1, SALL2, SALL3, SALL4, SAMD4B, SAMHD1, SAMTOR, SAP130, SAP18, SAP25, SAP30, SAP30BP, SAP30L, SARNP, SARS1, SARS2,
SART1, SART3, SATB1, SATB2, SBDS, SBNO2, SCAF1, SCAF11, SCAF8, SCAI, SCAND1, SCAND3, SCMH1, SCML1, SCML2, SCML4, SCRT1, SCRT2, SCX, SCYL1, SEC14L2, SEH1L, SEM1, SEPSECS, SERPINE1,
SERTAD1, SERTAD2, SERTAD3, SESN2, SET, SETD1A, SETD1B, SETD2, SETD3, SETD7, SETDB1, SETMAR, SETSIP, SETX, SF1, SF3A1, SF3A2, SF3A3, SF3B1, SF3B2, SF3B3, SF3B4, SF3B5, SF3B6, SFMBT1,
SFPQ, SFR1, SFSWAP, SGF29, SHMT1, SHMT2, SHOX, SHPRH, SIM1, SIM2, SIN3A, SIN3B, SIRT1, SIRT2, SIRT7, SIX1, SIX3, SIX4, SIX5, SKI, SKIC8, SKIL, SKOR1, SKOR2, SLBP,
SLC11A2, SLC16A9, SLC17A1, SLC17A3, SLC19A1, SLC19A2, SLC19A3, SLC22A11, SLC22A12, SLC23A1, SLC23A2, SLC25A13, SLC25A25, SLC25A32, SLC25A33, SLC25A38, SLC25A39, SLC26A1, SLC26A2, SLC28A1, SLC28A2, SLC29A1, SLC29A2, SLC2A4RG, SLC2A9,
SLC30A9, SLC34A1, SLC35A3, SLC35B2, SLC35B3, SLC35D1, SLC46A1, SLC50A1, SLC52A3, SLC5A6, SLIRP, SLTM, SLU7, SLX4, SMAD1, SMAD2, SMAD3, SMAD4, SMAD5, SMAD6, SMAD7, SMAD9, SMARCA1, SMARCA2, SMARCA4,
SMARCA5, SMARCAD1, SMARCAL1, SMARCB1, SMARCC1, SMARCC2, SMARCD2, SMARCD3, SMC1A, SMC2, SMC3, SMC4, SMC5, SMC6, SMG1, SMG5, SMG6, SMG7, SMG8, SMG9, SMNDC1, SMUG1, SMURF2, SMYD1, SMYD2,
SNAI2, SNAI3, SNAPC1, SNAPC2, SNAPC3, SNAPC4, SNAPC5, SND1, SNF8, SNIP1, SNRNP200, SNRNP25, SNRNP27, SNRNP35, SNRNP40, SNRNP48, SNRNP70, SNRPA, SNRPA1, SNRPB, SNRPB2, SNRPC, SNRPD1, SNRPD2, SNRPD3,
SNRPE, SNRPF, SNRPG, SNRPN, SNU13, SNUPN, SNW1, SOHLH1, SON, SOX1, SOX10, SOX11, SOX12, SOX13, SOX14, SOX15, SOX17, SOX18, SOX2, SOX21, SOX3, SOX30, SOX4, SOX5, SOX6,
SOX7, SOX8, SOX9, SP1, SP100, SP110, SP2, SP3, SP4, SP5, SP6, SP7, SP8, SP9, SPATA22, SPATA24, SPDEF, SPEN, SPHAR, SPI1, SPIB, SPIC, SPIDR, SPIN1, SPO11,
SPOCD1, SPR, SPRTN, SPTA1, SPTB, SPZ1, SRA1, SRBD1, SRCAP, SRD5A2, SREBF1, SREBF2, SREK1, SREK1IP1, SRF, SRFBP1, SRPK1, SRPK2, SRRM1, SRRM2, SRRM4, SRRT, SRSF1, SRSF10, SRSF11,
SRSF2, SRSF3, SRSF4, SRSF5, SRSF6, SRSF7, SRSF8, SRSF9, SRY, SS18, SS18L1, SSB, SSBP1, SSBP3, SSRP1, SSU72, SSX1, SSX3, SSX5, SSX7, ST18, STAR, STAT1, STAT2, STAT3,
STAT4, STAT5A, STAT5B, STAT6, STN1, STOML2, STRA13, STRA8, STUB1, SUB1, SUCLA2, SUDS3, SUGP1, SUGP2, SULT1A1, SULT1A2, SULT1B1, SULT1C2, SULT1C4, SULT1E1, SULT2A1, SULT2B1, SULT4A1, SUMO1, SUPT16H,
SUPT3H, SUPT4H1, SUPT5H, SUPT6H, SUPT7L, SUPV3L1, SURF1, SUV39H1, SUV39H2, SUZ12, SWAP70, SWI5, SWSAP1, SYCE3, SYCP1, SYF2, SYMPK, SYNCRIP, TAAR1, TADA1, TADA2A, TADA2B, TADA3, TAF1, TAF10,
TAF11, TAF12, TAF13, TAF1A, TAF1B, TAF1C, TAF1D, TAF1L, TAF2, TAF3, TAF4, TAF4B, TAF5, TAF5L, TAF6, TAF6L, TAF7, TAF8, TAF9, TAF9B, TAL1, TAL2, TALDO1, TAOK1, TAOK3,
TARBP1, TARBP2, TARDBP, TARS1, TARS2, TARS3, TATDN1, TATDN2, TATDN3, TBL1X, TBL1XR1, TBL1Y, TBL3, TBP, TBPL1, TBPL2, TBR1, TBX1, TBX10, TBX15, TBX18, TBX19, TBX2, TBX20, TBX21,
TBX22, TBX3, TBX4, TBX5, TBX6, TBXT, TCEA1, TCEA2, TCEA3, TCEAL1, TCEAL2, TCEAL3, TCEAL4, TCEAL5, TCEAL7, TCEAL8, TCEANC, TCEANC2, TCERG1, TCF12, TCF15, TCF19, TCF20, TCF21, TCF24,
TCF25, TCF3, TCF4, TCF7, TCF7L1, TCF7L2, TCFL5, TCIRG1, TCN1, TCN2, TCOF1, TCP10L, TDG, TDO2, TDP1, TDP2, TDRD1, TDRD12, TDRD5, TDRD6, TDRD9, TDRKH, TEAD1, TEAD2, TEAD3,
TEAD4, TEF, TEFM, TENM1, TENT2, TENT4A, TENT4B, TEP1, TERF1, TERF2, TERF2IP, TERT, TET1, TET2, TET3, TEX11, TEX12, TFAM, TFAP2A, TFAP2B, TFAP2C, TFAP2D, TFAP2E, TFAP4, TFB1M,
TFB2M, TFCP2, TFCP2L1, TFDP1, TFDP2, TFDP3, TFE3, TFEB, TFEC, TFIP11, TFPT, TGDS, TGFB1, TGFB1I1, TGIF1, TGIF2LX, TGIF2LY, TGS1, TH, THAP1, THAP11, THAP7, THAP9, THG1L, THOC1,
THOC2, THOC3, THOC5, THOC6, THOC7, THRA, THRAP3, THRB, THRSP, THTPA, TICRR, TIMELESS, TINF2, TIPIN, TJP2, TK1, TK2, TKT, TKTL1, TLE1, TLE2, TLE3, TLE4, TLE5, TLX2,
TMEM14C, TMEM18, TMF1, TNFAIP1, TNFRSF1A, TNIP2, TNP1, TONSL, TOP1, TOP1MT, TOP2A, TOP2B, TOP3A, TOP3B, TOPBP1, TOPORS, TOX2, TOX3, TP53, TP53BP1, TP53I3, TP53INP1, TP53INP2, TP53RK, TP63,
TP73, TPH1, TPH2, TPI1, TPK1, TPMT, TPR, TPRKB, TRA2A, TRA2B, TRAF7, TRAPPC2, TRDMT1, TRERF1, TREX1, TREX2, TRH, TRIB3, TRIM22, TRIM24, TRIM27, TRIM28, TRIM29, TRIM33, TRIM37,
TRIM71, TRIP11, TRIP12, TRIP13, TRIP4, TRIP6, TRIT1, TRMT1, TRMT10A, TRMT10C, TRMT11, TRMT13, TRMT1L, TRMT2A, TRMT2B, TRMT44, TRMT5, TRMT6, TRMT61A, TRMT61B, TRMT9B, TRMU, TRNP1, TRNT1, TRPS1,
TRPT1, TRRAP, TRUB1, TRUB2, TSC22D1, TSC22D4, TSEN15, TSEN2, TSEN34, TSEN54, TSHZ1, TSHZ2, TSHZ3, TSLIG1, TSN, TSNAX, TSPO, TSPYL2, TSR2, TSR3, TSSK6, TTC5, TTF1, TTF2, TTLL5,
TTN, TTPA, TUT1, TUT4, TUT7, TWIST1, TWIST2, TWNK, TXK, TXLNG, TXN, TXNIP, TXNL4A, TXNRD1, TYMP, TYMS, TYW1, TYW1B, TYW2, TYW3, TYW5, U2AF1L4, U2AF2, U2SURP, UAP1,
UBA52, UBB, UBC, UBE2A, UBE2B, UBE2D1, UBE2D3, UBE2L3, UBE2N, UBE2NL, UBE2T, UBE2U, UBE2V2, UBE2W, UBL5, UBP1, UBR5, UBTF, UCHL5, UCK1, UCK2, UCKL1, UCN2, UGDH, UGGT1,
UGGT2, UGP2, UGT1A1, UGT1A4, UGT1A7, UGT1A8, UHRF1, UIMC1, UMPS, UNCX, UNG, UPB1, UPF1, UPF2, UPF3A, UPF3B, UPP1, UPP2, UPRT, UQCRB, UQCRC1, UQCRC2, UQCRH, URAD, URI1,
URM1, UROC1, UROD, UROS, USB1, USF1, USF2, USP1, USP10, USP16, USP21, USP22, USP28, USP3, USP39, USP47, USP49, USP7, USP9X, UTF1, UTP11, UTP14A, UTP14C, UTP15, UTP18,
UTP20, UTP23, UTP25, UTP3, UTP4, UTP6, UVRAG, UVSSA, UXS1, UXT, VARS1, VARS2, VAX1, VAX2, VCP, VDR, VEZF1, VGLL1, VGLL2, VGLL3, VGLL4, VIPAS39, VIRMA, VOPP1, VPS25,
VPS36, VPS72, VPS9D1, VRTN, VSX1, VSX2, WAC, WARS1, WARS2, WASL, WBP11, WBP4, WDHD1, WDR12, WDR3, WDR33, WDR36, WDR4, WDR46, WDR48, WDR5, WDR55, WDR74, WDR77, WDR83,
WRN, WRNIP1, WT1, WTAP, WTIP, WWC1, WWTR1, XAB2, XBP1, XDH, XPA, XPC, XRCC1, XRCC2, XRCC3, XRCC4, XRCC5, XRCC6, XRN1, XRN2, YAF2, YAP1, YARS1, YARS2, YBEY,
YBX1, YBX2, YBX3, YEATS4, YLPM1, YTHDC2, YY1, YY1AP1, YY2, ZBED6, ZBTB1, ZBTB10, ZBTB11, ZBTB12, ZBTB14, ZBTB16, ZBTB17, ZBTB18, ZBTB2, ZBTB20, ZBTB21, ZBTB22, ZBTB24, ZBTB25, ZBTB26,
ZBTB3, ZBTB32, ZBTB33, ZBTB34, ZBTB35, ZBTB37, ZBTB38, ZBTB39, ZBTB4, ZBTB40, ZBTB41, ZBTB42, ZBTB43, ZBTB44, ZBTB45, ZBTB46, ZBTB47, ZBTB48, ZBTB49, ZBTB5, ZBTB6, ZBTB7A, ZBTB7B, ZBTB8A, ZBTB8B,
ZBTB9, ZC3H12A, ZC3H12B, ZC3H12C, ZC3H12D, ZC3H3, ZC3H8, ZCCHC12, ZCCHC8, ZCRB1, ZEB1, ZEB2, ZFAT, ZFC3H1, ZFHX2, ZFHX3, ZFHX4, ZFP1, ZFP14, ZFP2, ZFP28, ZFP3, ZFP30, ZFP36, ZFP36L1,
ZFP36L2, ZFP37, ZFP41, ZFP42, ZFP57, ZFP62, ZFP64, ZFP69, ZFP69B, ZFP82, ZFP90, ZFP92, ZFPM1, ZFPM2, ZFX, ZFY, ZFYVE26, ZGLP1, ZGPAT, ZHX1, ZHX2, ZHX3, ZIC1, ZIC2, ZIC3,
ZIK1, ZIM2, ZIM3, ZKSCAN1, ZKSCAN2, ZKSCAN3, ZKSCAN4, ZKSCAN5, ZKSCAN7, ZKSCAN8, ZMAT5, ZMIZ1, ZMIZ2, ZMYM2, ZMYND11, ZMYND15, ZNF10, ZNF100, ZNF101, ZNF107, ZNF112, ZNF114, ZNF117, ZNF12, ZNF121,
ZNF124, ZNF132, ZNF133, ZNF134, ZNF135, ZNF136, ZNF138, ZNF14, ZNF140, ZNF141, ZNF142, ZNF143, ZNF148, ZNF154, ZNF155, ZNF157, ZNF16, ZNF160, ZNF165, ZNF169, ZNF17, ZNF174, ZNF175, ZNF18, ZNF180,
ZNF181, ZNF182, ZNF184, ZNF189, ZNF19, ZNF195, ZNF197, ZNF2, ZNF20, ZNF200, ZNF202, ZNF205, ZNF208, ZNF211, ZNF212, ZNF213, ZNF214, ZNF215, ZNF217, ZNF219, ZNF22, ZNF221, ZNF222, ZNF223, ZNF224,
ZNF225, ZNF226, ZNF227, ZNF229, ZNF23, ZNF230, ZNF232, ZNF233, ZNF234, ZNF235, ZNF236, ZNF239, ZNF24, ZNF248, ZNF25, ZNF250, ZNF251, ZNF253, ZNF254, ZNF256, ZNF257, ZNF26, ZNF260, ZNF263, ZNF264,
ZNF266, ZNF267, ZNF268, ZNF273, ZNF274, ZNF275, ZNF276, ZNF277, ZNF28, ZNF280A, ZNF280B, ZNF280C, ZNF280D, ZNF281, ZNF282, ZNF283, ZNF284, ZNF285, ZNF286A, ZNF286B, ZNF287, ZNF292, ZNF296, ZNF3, ZNF30,
ZNF300, ZNF302, ZNF304, ZNF311, ZNF316, ZNF317, ZNF318, ZNF319, ZNF32, ZNF320, ZNF322, ZNF324, ZNF324B, ZNF326, ZNF329, ZNF331, ZNF333, ZNF334, ZNF335, ZNF337, ZNF33A, ZNF33B, ZNF34, ZNF341, ZNF343,
ZNF345, ZNF347, ZNF35, ZNF350, ZNF354A, ZNF354B, ZNF354C, ZNF358, ZNF362, ZNF366, ZNF367, ZNF37A, ZNF382, ZNF383, ZNF384, ZNF385A, ZNF391, ZNF394, ZNF395, ZNF396, ZNF397, ZNF398, ZNF404, ZNF407, ZNF408,
ZNF41, ZNF410, ZNF414, ZNF415, ZNF416, ZNF417, ZNF418, ZNF419, ZNF420, ZNF423, ZNF425, ZNF426, ZNF429, ZNF43, ZNF430, ZNF431, ZNF432, ZNF433, ZNF436, ZNF438, ZNF439, ZNF44, ZNF440, ZNF441, ZNF442,
ZNF443, ZNF444, ZNF445, ZNF446, ZNF449, ZNF45, ZNF451, ZNF454, ZNF460, ZNF461, ZNF462, ZNF467, ZNF468, ZNF469, ZNF470, ZNF471, ZNF473, ZNF479, ZNF48, ZNF480, ZNF483, ZNF484, ZNF485, ZNF486, ZNF488,
ZNF490, ZNF491, ZNF492, ZNF493, ZNF496, ZNF497, ZNF500, ZNF501, ZNF502, ZNF503, ZNF506, ZNF507, ZNF510, ZNF511, ZNF512, ZNF512B, ZNF513, ZNF514, ZNF516, ZNF517, ZNF518A, ZNF518B, ZNF519, ZNF521, ZNF524,
ZNF526, ZNF527, ZNF528, ZNF529, ZNF530, ZNF532, ZNF534, ZNF536, ZNF540, ZNF541, ZNF543, ZNF544, ZNF546, ZNF547, ZNF548, ZNF549, ZNF550, ZNF551, ZNF552, ZNF554, ZNF555, ZNF556, ZNF557, ZNF558, ZNF559,
ZNF560, ZNF561, ZNF562, ZNF563, ZNF564, ZNF565, ZNF566, ZNF567, ZNF568, ZNF569, ZNF57, ZNF570, ZNF571, ZNF572, ZNF573, ZNF574, ZNF575, ZNF576, ZNF577, ZNF578, ZNF579, ZNF580, ZNF581, ZNF582, ZNF583,
ZNF584, ZNF585A, ZNF585B, ZNF586, ZNF587, ZNF592, ZNF593, ZNF594, ZNF596, ZNF597, ZNF599, ZNF600, ZNF605, ZNF606, ZNF607, ZNF610, ZNF611, ZNF613, ZNF614, ZNF615, ZNF616, ZNF618, ZNF619, ZNF620, ZNF621,
ZNF623, ZNF624, ZNF625, ZNF626, ZNF627, ZNF628, ZNF629, ZNF630, ZNF638, ZNF639, ZNF641, ZNF644, ZNF646, ZNF648, ZNF649, ZNF652, ZNF653, ZNF654, ZNF655, ZNF658, ZNF660, ZNF662, ZNF664, ZNF665, ZNF667,
ZNF668, ZNF669, ZNF670, ZNF671, ZNF672, ZNF674, ZNF675, ZNF676, ZNF677, ZNF679, ZNF680, ZNF681, ZNF682, ZNF683, ZNF684, ZNF687, ZNF688, ZNF689, ZNF69, ZNF692, ZNF696, ZNF697, ZNF699, ZNF7, ZNF70,
ZNF700, ZNF701, ZNF703, ZNF705A, ZNF705D, ZNF705G, ZNF707, ZNF708, ZNF709, ZNF71, ZNF710, ZNF711, ZNF713, ZNF714, ZNF716, ZNF718, ZNF721, ZNF726, ZNF727, ZNF729, ZNF730, ZNF732, ZNF735, ZNF736, ZNF737,
ZNF74, ZNF740, ZNF746, ZNF749, ZNF750, ZNF75A, ZNF75D, ZNF76, ZNF761, ZNF763, ZNF764, ZNF765, ZNF766, ZNF768, ZNF77, ZNF770, ZNF771, ZNF772, ZNF773, ZNF774, ZNF775, ZNF776, ZNF777, ZNF778, ZNF780A,
ZNF780B, ZNF781, ZNF782, ZNF784, ZNF785, ZNF786, ZNF787, ZNF789, ZNF79, ZNF790, ZNF791, ZNF792, ZNF793, ZNF799, ZNF8, ZNF80, ZNF800, ZNF805, ZNF808, ZNF81, ZNF812P, ZNF813, ZNF816, ZNF821, ZNF823,
ZNF827, ZNF829, ZNF83, ZNF830, ZNF835, ZNF836, ZNF837, ZNF84, ZNF841, ZNF844, ZNF845, ZNF846, ZNF85, ZNF850, ZNF860, ZNF862, ZNF865, ZNF875, ZNF878, ZNF879, ZNF883, ZNF891, ZNF90, ZNF91, ZNF92,
ZNF93, ZNF98, ZNF99, ZPR1, ZRANB2, ZRANB3, ZRSR2, ZSCAN1, ZSCAN10, ZSCAN16, ZSCAN18, ZSCAN2, ZSCAN20, ZSCAN21, ZSCAN22, ZSCAN23, ZSCAN25, ZSCAN26, ZSCAN29, ZSCAN30, ZSCAN31, ZSCAN32, ZSCAN4, ZSCAN5A, ZSCAN5B,
ZSCAN9, ZSWIM7, ZXDA, ZXDB, ZXDC, ZZZ3

Gene set: heterocycle metabolic process
The chemical reactions and pathways involving heterocyclic compounds, those with a cyclic molecular structure and at least two different atoms in the ring (or rings). (Gene Ontology, GO_0046483)
Link: http://amigo.geneontology.org/amigo/term/GO:0046483
